Organism: Rattus norvegicus
Source: Rat Genome Database disease ontology annotations
Evidence codes: ISO sequence orthology

Genes annotated directly (1):
- Tnr (tenascin R): ISO from OMIM; ISO from ClinVar PMID:25741868

Disease: NEURODEVELOPMENTAL DISORDER, NONPROGRESSIVE, WITH SPASTICITY AND TRANSIENT OPISTHOTONUS
This disease is an autosomal recessive complex neurologic disorder characterized by delay of gross motor milestones, particularly walking, associated with axial hypotonia and peripheral spasticity apparent from infancy or early childhood. Affected individuals often show transient opisthotonic posturing in infancy, and later show abnormal involuntary movements, including chorea, dystonia, and dyspraxia. The disorder is nonprogressive, and many patients may catch up developmentally in the second or third decades
Identifier: DOID:9002516
Synonyms: NEDSTO; Non-progressive neurodevelopmental disorder with spasticity and transient opisthotonus; TNR-RELATED DISORDER
Parent terms: is a Neurodevelopmental Disorders; is a Muscle Spasticity
